Organism: Homo sapiens
Source: miEAA, miRPathDB GO Molecular function mature

microRNAs (179):
hsa-let-7c-5p, hsa-let-7f-2-3p, hsa-miR-101-3p, hsa-miR-106a-5p, hsa-miR-106b-5p, hsa-miR-10a-3p, hsa-miR-1179, hsa-miR-1181, hsa-miR-1185-1-3p, hsa-miR-1185-2-3p, hsa-miR-1207-5p, hsa-miR-1252-5p, hsa-miR-125a-5p, hsa-miR-125b-5p, hsa-miR-126-3p, hsa-miR-1277-5p, hsa-miR-128-1-5p, hsa-miR-128-3p, hsa-miR-130a-3p, hsa-miR-130b-3p, hsa-miR-133b, hsa-miR-135a-5p, hsa-miR-135b-5p, hsa-miR-138-5p, hsa-miR-139-5p,
hsa-miR-140-5p, hsa-miR-141-3p, hsa-miR-142-5p, hsa-miR-144-3p, hsa-miR-145-5p, hsa-miR-146a-5p, hsa-miR-149-5p, hsa-miR-155-3p, hsa-miR-155-5p, hsa-miR-15a-5p, hsa-miR-15b-5p, hsa-miR-17-5p, hsa-miR-181a-5p, hsa-miR-181b-5p, hsa-miR-182-5p, hsa-miR-183-3p, hsa-miR-185-5p, hsa-miR-18a-5p, hsa-miR-190a-3p, hsa-miR-191-5p, hsa-miR-193a-5p, hsa-miR-195-5p, hsa-miR-196b-5p, hsa-miR-198, hsa-miR-199a-5p,
hsa-miR-19a-3p, hsa-miR-19b-3p, hsa-miR-200a-3p, hsa-miR-200a-5p, hsa-miR-200b-3p, hsa-miR-200b-5p, hsa-miR-200c-3p, hsa-miR-203a-3p, hsa-miR-204-5p, hsa-miR-205-5p, hsa-miR-206, hsa-miR-20a-5p, hsa-miR-21-5p, hsa-miR-210-3p, hsa-miR-211-5p, hsa-miR-2115-3p, hsa-miR-214-3p, hsa-miR-218-5p, hsa-miR-22-3p, hsa-miR-223-3p, hsa-miR-2277-5p, hsa-miR-23a-3p, hsa-miR-26a-5p, hsa-miR-27a-3p, hsa-miR-27b-3p,
hsa-miR-28-5p, hsa-miR-29a-3p, hsa-miR-29b-3p, hsa-miR-300, hsa-miR-301b-5p, hsa-miR-302b-5p, hsa-miR-302d-5p, hsa-miR-30c-5p, hsa-miR-30d-5p, hsa-miR-31-5p, hsa-miR-3117-3p, hsa-miR-3144-5p, hsa-miR-3150a-3p, hsa-miR-3175, hsa-miR-3177-3p, hsa-miR-3184-5p, hsa-miR-320c, hsa-miR-324-5p, hsa-miR-326, hsa-miR-33a-5p, hsa-miR-33b-5p, hsa-miR-346, hsa-miR-34a-5p, hsa-miR-34b-5p, hsa-miR-34c-5p,
hsa-miR-3657, hsa-miR-3680-3p, hsa-miR-3683, hsa-miR-3692-3p, hsa-miR-374a-5p, hsa-miR-378a-3p, hsa-miR-381-3p, hsa-miR-3921, hsa-miR-410-3p, hsa-miR-424-5p, hsa-miR-4278, hsa-miR-429, hsa-miR-4301, hsa-miR-4447, hsa-miR-4467, hsa-miR-4472, hsa-miR-449a, hsa-miR-4510, hsa-miR-4652-5p, hsa-miR-4653-5p, hsa-miR-4668-5p, hsa-miR-4669, hsa-miR-4699-3p, hsa-miR-4708-3p, hsa-miR-4723-5p,
hsa-miR-4749-3p, hsa-miR-4763-3p, hsa-miR-4799-5p, hsa-miR-485-3p, hsa-miR-491-5p, hsa-miR-494-3p, hsa-miR-497-5p, hsa-miR-5011-5p, hsa-miR-517b-3p, hsa-miR-519a-3p, hsa-miR-519b-3p, hsa-miR-519c-3p, hsa-miR-539-5p, hsa-miR-543, hsa-miR-548av-3p, hsa-miR-548l, hsa-miR-5681b, hsa-miR-571, hsa-miR-574-3p, hsa-miR-590-5p, hsa-miR-6069, hsa-miR-6081, hsa-miR-6083, hsa-miR-625-5p, hsa-miR-6511a-3p,
hsa-miR-6511b-3p, hsa-miR-6512-5p, hsa-miR-652-3p, hsa-miR-655-3p, hsa-miR-671-5p, hsa-miR-6731-5p, hsa-miR-675-5p, hsa-miR-6763-5p, hsa-miR-6777-5p, hsa-miR-6805-5p, hsa-miR-6810-5p, hsa-miR-6820-5p, hsa-miR-6825-5p, hsa-miR-6832-3p, hsa-miR-6835-3p, hsa-miR-6870-5p, hsa-miR-6889-5p, hsa-miR-708-5p, hsa-miR-7111-5p, hsa-miR-7112-5p, hsa-miR-8085, hsa-miR-885-5p, hsa-miR-9-3p, hsa-miR-9-5p, hsa-miR-92a-1-5p,
hsa-miR-92a-2-5p, hsa-miR-93-5p, hsa-miR-98-3p, hsa-miR-99a-5p

microRNA set: transcription regulatory region DNA binding
